Low density lipoprotein increased
Homo sapiens, Enrichr library DisGeNET

Set type: genes associated with a disease
Resource: https://www.disgenet.org

Genes (12):
- ABCG5 (ATP binding cassette subfamily G member 5)
- ABCG8 (ATP binding cassette subfamily G member 8)
- APOB (apolipoprotein B)
- APOE (apolipoprotein E)
- CYP7A1 (cytochrome P450 family 7 subfamily A member 1)
- LCAT (lecithin-cholesterol acyltransferase)
- LDLR (low density lipoprotein receptor)
- LDLRAP1 (low density lipoprotein receptor adaptor protein 1)
- LPL (lipoprotein lipase)
- PCSK9 (proprotein convertase subtilisin/kexin type 9)
- SMPD1 (sphingomyelin phosphodiesterase 1)
- TTPA (alpha tocopherol transfer protein)
